Organism: Homo sapiens
Source: Harmonizome dataset GO Biological Process Annotations
Set type: biological process
Association: gene-biological process associations from curated gene annotations
Measurement: association by literature curation

Genes (8):
CD36, CD74, GPRC5B, SEMA7A, SPON2, TLR2, TLR4, WNT5A

Gene set: positive regulation of macrophage cytokine production
Any process that increases the rate, frequency or extent of macrophage cytokine production. Macrophage cytokine production is the appearance of a chemokine due to biosynthesis or secretion following a cellular stimulus, resulting in an increase in its intracellular or extracellular levels. (Gene Ontology, GO_0060907)
Link: http://amigo.geneontology.org/amigo/term/GO:0060907
